Organism: Rattus norvegicus
Source: Gene Ontology annotations
Aspect: cellular component
Evidence codes: IEA electronic annotation; ISO sequence orthology

Genes annotated directly (1):
- Mad1l1 (mitotic arrest deficient 1 like 1): part of, IEA; ISO

GO term: MAD1 complex
A protein complex involved in the assembly of the mitotic checkpoint complex that in turn inhibits the anaphase promoting complex/cyclosome (APC/C).
Identifier: GO:1990706
Synonyms: MAD1 homodimer
Parent terms: is a protein-containing complex
